GO term: ubiquitin-ubiquitin ligase activity
Species: Nakaseomyces glabratus CBS 138
Database: Gene Ontology annotations
Description: Isoenergetic transfer of ubiquitin from one protein to an existing ubiquitin chain via the reaction X-ubiquitin + Y-ubiquitin = Y-ubiquitin-ubiquitin + X, where both the X-ubiquitin and Y-ubiquitin-ubiquitin linkages are thioester bonds between the C-terminal glycine of ubiquitin and a sulfhydryl side group of a cysteine residue.
Identifier: GO:0034450
Synonyms: E4
Parent terms: is a ubiquitin protein ligase activity
Aspect: molecular function
Evidence codes: IEA electronic annotation

Genes annotated directly (1):
- CAGL0J09108g: enables, IEA
